Phenotype: muscle cell of abdominal 1 dorsal longitudinal muscle
Species: Drosophila melanogaster
Database: FlyBase phenotype annotations (phenotypic class, or the anatomical structure affected)
Description: Any muscle cell (FBbt:00005074) that is part of some abdominal 1 dorsal longitudinal muscle (FBbt:00058967).
Identifier: FBbt:00003448
Parent terms: is a adult somatic muscle cell of abdomen; part of abdominal 1 dorsal longitudinal muscle

Genes whose perturbation gives this phenotype (2):
- bas (bang-sensitive): bas<1> PMID:12486202
- para (paralytic): para<bss1> PMID:12486202
